Organism: Homo sapiens
Source: Harmonizome dataset MotifMap Predicted Transcription Factor Targets (part 3 of 4)
Set type: transcription factor
Association: target gene-transcription factor associations predicted using known transcription factor binding site motifs
Measurement: association by computational motif search

Genes, continued:
LRP1B, LRP3, LRP5, LRP8, LRPPRC, LRRC1, LRRC15, LRRC18, LRRC23, LRRC25, LRRC28, LRRC30, LRRC32, LRRC34, LRRC36, LRRC37A, LRRC37A11P, LRRC37A2, LRRC37A4P, LRRC38, LRRC3B, LRRC4, LRRC41, LRRC45, LRRC46,
LRRC4B, LRRC55, LRRC56, LRRC61, LRRC63, LRRC66, LRRC69, LRRC7, LRRC70, LRRC72, LRRC73, LRRC8A, LRRC8B, LRRC8D, LRRFIP1, LRRFIP2, LRRIQ4, LRRK1, LRRK2, LRRN1, LRRN2, LRRN3, LRRTM1, LRSAM1, LRTM2,
LRTOMT, LSM11, LSM12, LSM3, LSM4, LSM7, LSMEM1, LSP1, LSR, LST1, LTA, LTA4H, LTB, LTB4R, LTB4R2, LTBP1, LTBP2, LTBP3, LTBP4, LTBR, LTC4S, LTK, LTN1, LTO1, LTV1,
LUC7L, LUC7L2, LURAP1, LURAP1L, LUZP1, LVRN, LXN, LY6D, LY6G5B, LY6G5C, LY6G6E, LY6G6F, LY6H, LY75, LY9, LY96, LYLDT1, LYN, LYNX1, LYPD1, LYPD2, LYPD3, LYPD4, LYPD6, LYPD6B,
LYPD8, LYPLA1, LYPLA2, LYRM1, LYRM2, LYRM7, LYRM9, LYSMD4, LYST, LYZL4, LYZL6, LZTR1, LZTS1-AS1, LZTS2, M1AP, MAB21L4, MACC1-AS1, MACF1, MACIR, MACO1, MACROD1, MACROD2, MACROD2-AS1, MACROH2A1, MAD1L1,
MAD2L1BP, MAD2L2, MADCAM1, MADD, MAEA, MAEL, MAF1, MAFB, MAFF, MAFG, MAFK, MAG, MAGEA4, MAGEA9B, MAGEB1, MAGEB17, MAGEB18, MAGEB2, MAGEB3, MAGEB4, MAGEB5, MAGEB6, MAGEC3, MAGED1, MAGED2,
MAGED4, MAGED4B, MAGEE2, MAGEF1, MAGEL2, MAGI1, MAGI2-AS3, MAGI3, MAGOHB, MAIP1, MAK, MAL, MAL2, MALT1, MAMDC4, MAML1, MAMLD1, MAN1A1, MAN1C1, MAN2A2, MAN2C1, MANBA, MANCR, MANEA, MANF,
MANSC4, MAP1B, MAP1LC3B2, MAP1S, MAP2, MAP2K1, MAP2K2, MAP2K3, MAP2K4, MAP2K5, MAP2K6, MAP3K1, MAP3K11, MAP3K13, MAP3K14-AS1, MAP3K19, MAP3K20-AS1, MAP3K21, MAP3K4, MAP3K5, MAP3K6, MAP3K7, MAP3K7CL, MAP4, MAP4K1,
MAP4K2, MAP4K3, MAP4K4, MAP6, MAP6D1, MAP7D1, MAP7D2, MAP7D3, MAP9, MAPDA, MAPK1, MAPK10, MAPK11, MAPK12, MAPK13, MAPK14, MAPK1IP1L, MAPK3, MAPK4, MAPK6, MAPK7, MAPK8IP1, MAPK8IP2, MAPK9, MAPKAP1,
MAPKAPK2, MAPKAPK3, MAPKBP1, MAPRE1, MAPRE2, MAPRE3, MAPT, MARCHF10, MARCHF11, MARCHF3, MARCHF5, MARCHF7, MARCHF8, MARCHF9, MARCO, MARF1, MARK1, MARK2, MARK2P9, MARK3, MARK4, MARVELD1, MAS1, MASP1, MASP2,
MAST2, MAST4, MASTL, MAT1A, MAT2A, MAT2B, MATCAP2, MATK, MATN1, MATN1-AS1, MATN2, MATN3, MATR3, MAU2, MAVS, MAX, MB, MBD1, MBD2, MBD3, MBD3L1, MBD4, MBD6, MBIP, MBNL1,
MBNL2, MBOAT1, MBOAT2, MBOAT4, MBOAT7, MBP, MBTPS1, MBTPS2, MC4R, MCAM, MCC, MCCC1, MCCD1, MCF2, MCF2L, MCF2L2, MCHR1, MCIDAS, MCM10, MCM2, MCM4, MCM5, MCM7, MCMBP, MCRS1,
MCTP1, MCTP2, MCTS1, MCU, MCUB, MCUR1, MDC1, MDFI, MDGA1, MDK, MDN1, MDS2, ME2, ME3, MEA1, MEAF6, MECOM, MECR, MED10, MED12, MED13, MED13L, MED15, MED16, MED21,
MED22, MED24, MED25, MED27, MED31, MED6, MED8, MED9, MEDAG, MEF2A, MEF2B, MEF2D, MEFV, MEG3, MEG9, MEGF10, MEGF11, MEI1, MEIS1, MEIS1-AS3, MEIS3, MELK, MELTF, MELTF-AS1, MEP1B,
MEPCE, MEPE, MESD, MESP2, MET, METAP1, METAP1D, METRNL, METTL1, METTL13, METTL14, METTL17, METTL21A, METTL22, METTL23, METTL24, METTL25B, METTL2A, METTL2B, METTL3, METTL6, METTL9, MEX3A, MEX3B, MEX3C,
MFAP2, MFAP3, MFAP4, MFAP5, MFF, MFGE8, MFHAS1, MFRP, MFSD2A, MFSD2B, MFSD6, MFSD6L, MGA, MGAT3, MGAT4A, MGAT4C, MGAT5, MGAT5B, MGC15885, MGC16275, MGC20647, MGC27382, MGC39545, MGLL, MGME1,
MGMT, MGRN1, MGST1, MGST2, MGST3, MIA2, MIA3, MIAT, MIB1, MIB2, MICAL2, MICAL3, MICALL1, MICALL2, MICOS10, MICOS10-NBL1, MICOS10P1, MICOS13, MICU1, MID1, MID1IP1, MID2, MIDN, MIEN1, MIER3,
MIF, MIGA1, MIGA2, MIMT1, MINAR2, MINDY1, MINDY4, MINK1, MINPP1, MIOS, MIOX, MIP, MIPEP, MIPOL1, MIR1-1, MIR1-2, MIR100HG, MIR101-1, MIR101-2, MIR10B, MIR1179, MIR1181, MIR1184-3, MIR1185-1, MIR1185-2,
MIR1193, MIR1197, MIR1200, MIR1204, MIR1205, MIR1206, MIR1207, MIR1208, MIR122, MIR1226, MIR1228, MIR1229, MIR1231, MIR1237, MIR1238, MIR124-1HG, MIR124-3, MIR1243, MIR1244-1, MIR1244-2, MIR1245B, MIR1250, MIR1253, MIR1256, MIR125B1,
MIR126, MIR1260A, MIR1264, MIR1265, MIR1266, MIR1272, MIR1275, MIR1276, MIR128-1, MIR1284, MIR1287, MIR1288, MIR1289-2, MIR129-1, MIR1293, MIR1301, MIR1305, MIR1307, MIR130A, MIR1322, MIR133B, MIR134, MIR135A2, MIR135B, MIR137,
MIR137HG, MIR139, MIR140, MIR142, MIR1468, MIR146B, MIR1471, MIR147A, MIR148A, MIR148B, MIR149, MIR150, MIR152, MIR153-2, MIR1537, MIR154, MIR155, MIR155HG, MIR15B, MIR17HG, MIR181A2HG, MIR181B2, MIR182, MIR183, MIR185,
MIR186, MIR190A, MIR190B, MIR1915, MIR193A, MIR194-2, MIR196A1, MIR197, MIR1972-1, MIR1976, MIR199A1, MIR199B, MIR200B, MIR200C, MIR202, MIR204, MIR205, MIR2052, MIR2054, MIR205HG, MIR206, MIR208A, MIR208B, MIR210HG, MIR211,
MIR2110, MIR2114, MIR2116, MIR218-1, MIR218-2, MIR221, MIR222, MIR223, MIR2276, MIR2278, MIR22HG, MIR2355, MIR2392, MIR23AHG, MIR23C, MIR2467, MIR2681, MIR2682, MIR26A1, MIR26A2, MIR26B, MIR299, MIR29B1, MIR29C, MIR300,
MIR302B, MIR30C2, MIR30D, MIR3115, MIR3125, MIR3128, MIR3129, MIR3132, MIR3140, MIR3141, MIR3142, MIR3150A, MIR3150B, MIR3151, MIR3154, MIR3158-1, MIR3158-2, MIR3165, MIR3169, MIR3170, MIR3175, MIR3177, MIR3182, MIR3183, MIR3187,
MIR3188, MIR3191, MIR3192, MIR3193, MIR3196, MIR3197, MIR3200, MIR320C2, MIR328, MIR329-2, MIR337, MIR339, MIR33A, MIR345, MIR346, MIR3529, MIR3606, MIR3613, MIR3619, MIR3621, MIR3622A, MIR363, MIR3646, MIR3653, MIR3659,
MIR365A, MIR365B, MIR3663, MIR3664, MIR3666, MIR3671, MIR3677, MIR3678, MIR3679, MIR3691, MIR3692, MIR374A, MIR375, MIR376C, MIR378C, MIR378D2, MIR378E, MIR378F, MIR379, MIR380, MIR381, MIR382, MIR383, MIR384, MIR3907,
MIR3909, MIR3911, MIR3913-1, MIR3917, MIR3919, MIR3921, MIR3925, MIR3936HG, MIR3938, MIR3940, MIR3960, MIR3973, MIR3974, MIR3976, MIR3978, MIR411, MIR424, MIR425, MIR4251, MIR4254, MIR4255, MIR4257, MIR4258, MIR4261, MIR4264,
MIR4265, MIR4269, MIR4270, MIR4272, MIR4277, MIR4278, MIR4279, MIR4280, MIR4281, MIR4284, MIR4287, MIR4289, MIR429, MIR4290, MIR4292, MIR4294, MIR4297, MIR4298, MIR4299, MIR4301, MIR4304, MIR4310, MIR4311, MIR4314, MIR4315-1,
MIR4317, MIR4318, MIR4319, MIR4321, MIR4322, MIR4323, MIR4330, MIR4417, MIR4420, MIR4423, MIR4429, MIR4435-1, MIR4436B1, MIR4440, MIR4441, MIR4442, MIR4443, MIR4446, MIR4450, MIR4451, MIR4453HG, MIR4458, MIR4460, MIR4462, MIR4467,
MIR4471, MIR4472-1, MIR4476, MIR4478, MIR448, MIR4483, MIR4486, MIR4492, MIR4493, MIR4499, MIR4500, MIR4505, MIR450A2, MIR450B, MIR4511, MIR4513, MIR4515, MIR4516, MIR4517, MIR451A, MIR452, MIR4521, MIR4523, MIR4526, MIR4530,
MIR4533, MIR4534, MIR4536-1, MIR4540, MIR455, MIR4632, MIR4633, MIR4637, MIR4638, MIR4639, MIR4640, MIR4642, MIR4647, MIR4648, MIR4650-2, MIR4652, MIR4654, MIR4655, MIR4656, MIR4660, MIR4663, MIR4664, MIR4666A, MIR4667, MIR4669,
MIR4671, MIR4673, MIR4674, MIR4676, MIR4679-1, MIR4679-2, MIR4681, MIR4684, MIR4685, MIR4686, MIR4688, MIR4690, MIR4692, MIR4694, MIR4695, MIR4698, MIR4701, MIR4703, MIR4706, MIR4708, MIR4711, MIR4713, MIR4714, MIR4717, MIR4720,
MIR4722, MIR4725, MIR4727, MIR4728, MIR4729, MIR4730, MIR4732, MIR4733, MIR4734, MIR4736, MIR4739, MIR4740, MIR4743, MIR4744, MIR4747, MIR4749, MIR4750, MIR4755, MIR4757, MIR4758, MIR4759, MIR4761, MIR4762, MIR4764, MIR4768,
MIR4769, MIR4770, MIR4773-1, MIR4773-2, MIR4774, MIR4775, MIR4776-1, MIR4776-2, MIR4777, MIR4779, MIR4780, MIR4781, MIR4782, MIR4783, MIR4784, MIR4785, MIR4787, MIR4790, MIR4791, MIR4792, MIR4793, MIR4794, MIR4799, MIR4800, MIR4801,
MIR4802, MIR4803, MIR483, MIR485, MIR487B, MIR488, MIR490, MIR494, MIR495, MIR496, MIR497, MIR497HG, MIR5000, MIR5002, MIR5003, MIR5004, MIR5007, MIR5008, MIR500A, MIR5010, MIR502, MIR503HG, MIR504, MIR5088, MIR5090,
MIR5091, MIR5092, MIR514A2, MIR5188, MIR5189, MIR5191, MIR5193, MIR5197, MIR539, MIR541, MIR542, MIR543, MIR548A1, MIR548AC, MIR548AD, MIR548AL, MIR548AS, MIR548AX, MIR548B, MIR548H2, MIR548H3, MIR548H4, MIR548J, MIR548K, MIR548N,
MIR548Q, MIR551A, MIR551B, MIR554, MIR556, MIR557, MIR5579, MIR5581, MIR5584, MIR563, MIR568, MIR5680, MIR5681B, MIR5687, MIR569, MIR5691, MIR5692C2, MIR5696, MIR5700, MIR5702, MIR5707, MIR572, MIR575, MIR578, MIR585,
MIR589, MIR592, MIR593, MIR595, MIR598, MIR600HG, MIR601, MIR602, MIR604, MIR605, MIR614, MIR615, MIR617, MIR618, MIR623, MIR627, MIR629, MIR630, MIR634, MIR635, MIR637, MIR638, MIR639, MIR641, MIR642A,
MIR647, MIR653, MIR655, MIR656, MIR657, MIR658, MIR661, MIR662, MIR670, MIR671, MIR675, MIR676, MIR7-2, MIR7-3, MIR7-3HG, MIR708, MIR718, MIR758, MIR760, MIR764, MIR765, MIR766, MIR769, MIR770, MIR802,
MIR873, MIR874, MIR885, MIR889, MIR9-1, MIR9-1HG, MIR9-2HG, MIR9-3, MIR921, MIR924HG, MIR933, MIR936, MIR938, MIR942, MIR943, MIR944, MIR96, MIR99A, MIR99B, MIRLET7A1, MIRLET7A2, MIRLET7BHG, MIS12, MIS18A, MISFA,
MITD1, MITF, MIXL1, MKLN1, MKNK1, MKRN3, MKS1, MLANA, MLF1, MLF2, MLH1, MLH3, MLIP, MLIP-IT1, MLLT10, MLLT6, MLN, MLPH, MLST8, MLX, MLXIP, MLXIPL, MLYCD, MMACHC, MMD2,
MME, MMP11, MMP12, MMP14, MMP19, MMP2, MMP20, MMP21, MMP25, MMP26, MMP28, MMP7, MMRN1, MMRN2, MNAT1, MNMIP1, MNS1, MNT, MNX1, MOB1A, MOB2, MOB3C, MOB4, MOCOS, MOCS3,
MOGAT2, MON1A, MON1B, MORC2, MORC2-AS1, MORC4, MORF4L1, MORN1, MORN4, MOS, MOSPD2, MOSPD3, MOV10, MOV10L1, MOXD1, MOXD2P, MPDU1, MPG, MPHOSPH6, MPI, MPIG6B, MPL, MPND, MPO, MPP1,
MPP2, MPP3, MPP4, MPP7, MPPE1, MPPED1, MPPED2, MPRIP, MPST, MPV17L2, MPZL1, MPZL2, MPZL3, MRAP2, MRAS, MRC1, MRC2, MRGBP, MRGPRF, MRGPRG, MRGPRX2, MRGPRX4, MRI1, MRLN, MRM1,
MRM2, MROH1, MROH2B, MROH6, MROH7, MRPL10, MRPL12, MRPL14, MRPL16, MRPL2, MRPL22, MRPL23-AS1, MRPL24, MRPL27, MRPL30, MRPL33, MRPL34, MRPL36, MRPL38, MRPL39, MRPL42, MRPL43, MRPL46, MRPL52, MRPS11,
MRPS15, MRPS18A, MRPS18B, MRPS18C, MRPS21, MRPS22, MRPS24, MRPS26, MRPS27, MRPS35, MRPS5, MRTFA, MRTFB, MRTO4, MS4A1, MS4A15, MS4A4A, MS4A6A, MS4A6E, MSANTD1, MSANTD2, MSANTD3, MSANTD3-TMEFF1, MSC, MSH3,
MSH5-SAPCD1, MSH6, MSI2, MSL3, MSLN, MSMP, MSN, MSRA, MSRB2, MST1, MST1R, MSX1, MT-TA, MT1A, MT1B, MT1E, MT1L, MT1M, MT1X, MT2A, MT3, MTA3, MTAP, MTARC1, MTARC2,
MTBP, MTCH1, MTCL2, MTDH, MTF2, MTFP1, MTFR1, MTFR1L, MTG1, MTHFD1, MTHFD2, MTHFD2L, MTHFR, MTIF3, MTLN, MTM1, MTMR10, MTMR11, MTMR14, MTMR2, MTMR4, MTMR6, MTMR8, MTMR9, MTNAP1,
MTO1, MTOR, MTPAP, MTR, MTRFR, MTRNR2L2, MTSS2, MTUS1, MTUS2, MTUS2-AS1, MTX2, MTX3, MUC12, MUC13, MUC15, MUC17, MUC2, MUC21, MUC22, MUC4, MUC5AC, MUC5B, MUC6, MUC7, MUCL1,
MUCL3, MUL1, MUM1, MUSK, MUSTN1, MVB12B, MVD, MVK, MVP, MX1, MX2, MXD1, MXD3, MXD4, MXI1, MXRA7, MXRA8, MYADM, MYADML2, MYB, MYBBP1A, MYBL1, MYBL2, MYBPC3, MYBPH,
MYBPHL, MYCBP2, MYCBPAP, MYCN, MYCNOS, MYD88, MYEOV, MYG1, MYH10, MYH11, MYH13, MYH14, MYH2, MYH3, MYH6, MYH7, MYH7B, MYH8, MYH9, MYL1, MYL10, MYL12A, MYL3, MYL4, MYL5,
MYL6, MYL7, MYL9, MYLIP, MYLK, MYLK2, MYLK4, MYMK, MYNN, MYO10, MYO15A, MYO15B, MYO18A, MYO18B, MYO19, MYO1A, MYO1B, MYO1C, MYO1D, MYO1E, MYO1F, MYO1G, MYO1H, MYO3B, MYO5A,
MYO5B, MYO5C, MYO6, MYO7A, MYO7B, MYO9A, MYO9B, MYOCD, MYOD1, MYOF, MYOG, MYOM2, MYOM3, MYOT, MYOZ1, MYOZ2, MYOZ3, MYPN, MYRF, MYRIP, MYSM1, MYT1, MYT1L, MYZAP, MZB1,
MZT2B, N4BP1, N4BP2, N4BP2L1, N4BP2L2, N4BP3, NAA10, NAA11, NAA15, NAA16, NAA20, NAA35, NAA38, NAA40, NAA60, NAA80, NAALAD2, NAALADL1, NAALADL2, NAALADL2-AS3, NAB2, NABP1, NABP2, NACA4P, NACAD,
NACC1, NACC2, NADK, NADSYN1, NAE1, NALCN, NALCN-AS1, NALF2, NAMA, NANS, NAP1L3, NAP1L4, NAPA, NAPEPLD, NAPSB, NASP, NAT1, NAT10, NAT16, NAT9, NAV1, NAV2, NAV2-AS5, NAV3, NAXD,
NAXE, NBAS, NBEA, NBEAL2, NBL1, NBPF10, NBR1, NBR2, NCAM1, NCAM2, NCAN, NCAPD2, NCAPH, NCAPH2, NCBP2AS2, NCBP3, NCCRP1, NCF1, NCF4, NCK1, NCK2, NCKAP1L, NCKAP5, NCKAP5L, NCKIPSD,
NCLN, NCMAP, NCOA1, NCOA3, NCOA4, NCOA5, NCOA6, NCOA7, NCOR1, NCOR2, NCR1, NCR3, NCS1, NCSTN, NDC80, NDE1, NDEL1, NDN, NDOR1, NDP, NDRG2, NDRG4, NDST1, NDST2, NDST3,
NDUFA11, NDUFA12, NDUFA2, NDUFA5, NDUFA7, NDUFA8, NDUFA9, NDUFAB1, NDUFAF3, NDUFAF4, NDUFAF5, NDUFB10, NDUFB11, NDUFB4, NDUFB9, NDUFC1, NDUFC2, NDUFS2, NDUFS3, NDUFV1, NDUFV1-DT, NEAT1, NECAB2, NECAP2, NECTIN1,
NECTIN2, NECTIN3, NECTIN4, NEDD1, NEDD4L, NEDD8, NEDD9, NEFH, NEFM, NEIL1, NEIL2, NEK10, NEK6, NEK7, NEK9, NELFA, NELFB, NELFE, NELL1, NEMF, NEMP1, NEMP2, NENF, NEO1, NES,
NET1, NETO1, NEU2, NEURL1B, NEURL2, NEURL3, NEURL4, NEUROD2, NEUROD4, NEUROD6, NEUROG2, NEUROG3, NEXN, NF1, NFASC, NFATC1, NFATC2, NFATC2IP, NFATC3, NFE2, NFE2L1, NFE2L3, NFIA, NFIB, NFIC,
NFIL3, NFIX, NFKB1, NFKB2, NFKBIA, NFKBIB, NFKBID, NFKBIE, NFKBIZ, NFS1, NFU1, NFYA, NFYB, NFYC, NGDN, NGEF, NGF, NGFR, NHEG1, NHEJ1, NHERF1, NHERF2, NHERF4, NHLH1, NHLH2,
NHLRC3, NHLRC4, NHP2, NHS, NHSL2, NHSL3, NIBAN1, NIBAN3, NICN1, NICOL1, NID2, NIN, NINJ2, NINL, NIP7, NIPAL3, NIPAL4, NIPBL, NIPSNAP3B, NISCH, NKAIN1, NKAIN2, NKAIN3, NKAIN4, NKAP,
NKAPD1, NKAPL, NKD1, NKD2, NKG7, NKIRAS2, NKTR, NKX2-1, NKX2-2, NKX2-3, NKX2-5, NKX2-6, NKX2-8, NKX6-1, NKX6-3, NLE1, NLGN1, NLGN3, NLRC3, NLRC4, NLRC5, NLRP1, NLRP3, NLRX1, NMB,
NMBR, NME2, NME9, NMI, NMNAT2, NMNAT3, NMRAL2P, NMS, NMT1, NMU, NNAT, NNMT, NOC2L, NOC4L, NOD1, NOD2, NOG, NOL10, NOL11, NOL12, NOL3, NOL6, NOL7, NOL9, NOLC1,
NONO, NOP14, NOP16, NOP2, NOP53, NOP56, NOP9, NORAD, NOS1AP, NOS2, NOS3, NOSIP, NOSTRIN, NOTCH1, NOTCH2, NOTCH2NLA, NOTCH3, NOTCH4, NOTUM, NOVA2, NOX4, NOX5, NOXA1, NOXRED1, NPAS2,
NPAS4, NPC1L1, NPEPL1, NPEPPS, NPFFR1, NPHP3, NPHP3-ACAD11, NPHP4, NPHS1, NPLOC4, NPM1, NPM3, NPPB, NPPC, NPR1, NPR2, NPRL2, NPRL3, NPS, NPSR1, NPSR1-AS1, NPTX1, NPTXR, NPVF, NPY,
NPY2R, NPY4R, NR0B2, NR1D1, NR1H2, NR1H3, NR1I2, NR1I3, NR2C1, NR2E3, NR2F2, NR3C1, NR3C2, NR4A1, NR4A2, NR4A3, NR5A2, NR6A1, NRAD1, NRADDP, NRBF2, NRBP1, NRDC, NRDE2, NREP,
NREP-AS1, NRF1, NRG1, NRG1-IT3, NRG2, NRG3, NRGN, NRIP1, NRIP2, NRK, NRL, NRN1, NRN1L, NRON, NRP1, NRP2, NRSN1, NRSN2, NRXN1, NRXN3, NSD1, NSG2, NSMCE1, NSMCE3, NSMCE4A,
NSUN4, NSUN5, NT5C1A, NT5C3A, NT5C3B, NT5DC1, NT5DC2, NT5DC4, NT5E, NT5M, NTM, NTMT1, NTN1, NTN3, NTN5, NTNG1, NTNG2, NTPCR, NTRK1, NTRK2, NTRK3, NTRK3-AS1, NTSR1, NTSR2, NUAK1,
NUAK2, NUB1, NUCB1, NUCKS1, NUDC, NUDT1, NUDT13, NUDT14, NUDT16L2P, NUDT18, NUDT19, NUDT2, NUDT22, NUDT3, NUDT5, NUF2, NUFIP2, NUMA1, NUMB, NUP107, NUP160, NUP188, NUP205, NUP210, NUP210L,
NUP214, NUP35, NUP37, NUP42, NUP50, NUP58, NUP85, NUP88, NUP93, NUP98, NUS1, NUSAP1, NUTF2, NUTM1, NXF1, NXF3, NXF4, NXN, NXPE1, NXPH3, NXPH4, NYAP1, NYAP2, NYNRIN, NYX,
OAF, OARD1, OAS1, OAT, OAZ2, OBI1-AS1, OBP2A, OBSCN, OBSL1, OCA2, OCIAD1, OCM, OCM2, OCRL, ODAD1, ODAD3, ODAPH, ODC1, ODF1, ODF2, ODR4, OFCC1, OFD1, OGA, OGDH,
OGDHL, OGFOD1, OGFOD2, OGFR-AS1, OGG1, OIT3, OLFM1, OLFML2A, OLFML2B, OLFML3, OLIG1, OLMALINC, OMA1, OMP, ONECUT3, OOEP, OPA1, OPA3, OPALIN, OPLAH, OPN1LW, OPN4, OPN5, OPRD1, OPRL1,
OPRM1, OPRPN, OPTN, OR10A4, OR10AD1, OR10C1, OR10D3, OR10G2, OR10G7, OR10J5, OR10K1, OR10K2, OR10P1, OR10Q1, OR10S1, OR10V2P, OR10W1, OR10Z1, OR12D2, OR13C8, OR13F1, OR13H1, OR13J1, OR1A1, OR1A2,
OR1E1, OR1E2, OR1F1, OR1F2P, OR1J1, OR1L3, OR1L4, OR1L6, OR1M1, OR1S2, OR2A14, OR2A2, OR2A5, OR2AG1, OR2AP1, OR2B11, OR2B6, OR2D3, OR2F1, OR2G2, OR2H1, OR2H2, OR2T11, OR2T4, OR2T6,
OR2T8, OR2V1, OR2W5, OR2Z1, OR3A1, OR3A3, OR4A15, OR4A47, OR4B1, OR4C12, OR4C15, OR4C16, OR4D1, OR4D5, OR4K1, OR4K14, OR4M1, OR4N5, OR4P4, OR4S2, OR51B2, OR51B4, OR51B5, OR51D1, OR51E1,
OR51E2, OR51G2, OR51I1, OR51I2, OR51L1, OR51S1, OR51T1, OR52B2, OR52D1, OR52E8, OR52H1, OR52I1, OR52I2, OR52K1, OR52K2, OR52M1, OR52N2, OR52W1, OR52Z1, OR56A1, OR5A2, OR5B21, OR5D14, OR5D18, OR5E1P,
OR5I1, OR5J2, OR5K2, OR5L2, OR5M11, OR5P2, OR5T3, OR6A2, OR6B1, OR6C1, OR6C2, OR6C65, OR6K6, OR6M1, OR6N1, OR6P1, OR6V1, OR6W1P, OR7D4, OR8A1, OR8B12, OR8B4, OR8B8, OR8D1, OR8G1,
OR8K1, OR8U8, OR9I1, OR9Q2, ORAI2, ORAI3, ORC2, ORC3, ORM1, ORM2, ORMDL3, OSBP2, OSBPL10, OSBPL1A, OSBPL2, OSBPL3, OSBPL5, OSBPL6, OSBPL9, OSCP1, OSGIN1, OSGIN2, OSM, OSMR, OSR1,
OSR2, OST4, OSTC, OTOA, OTOF, OTOG, OTOP1, OTOP3, OTOR, OTUB1, OTUB2, OTUD3, OTUD5, OTUD6A, OTUD6B, OTUD7A, OTUD7B, OVCA2, OVCH2, OVGP1, OVOL1, OVOL3, OXA1L, OXCT2, OXGR1,
OXLD1, OXNAD1, OXR1, OXSM, OXT, OXTR, P2RX1, P2RX2, P2RX3, P2RX5, P2RX6, P2RX6P, P2RX7, P2RY10, P2RY11, P2RY2, P2RY4, P2RY6, P3H1, P3H2, P3H3, P3H4, P4HA2, P4HA3, P4HB,
P4HTM, PA2G4, PA2G4P4, PAAF1, PABIR1, PABIR3, PABPC1L, PABPC4, PABPC4L, PACRG, PACRG-AS1, PACS1, PACS2, PACSIN1, PADI1, PADI2, PADI3, PADI6, PAF1, PAFAH1B3, PAFAH2, PAH, PAIP1, PAIP2, PAK1,
PAK1IP1, PAK2, PAK3, PAK4, PAK5, PAK6, PAK6-AS1, PALD1, PALLD, PALM, PALM2AKAP2, PALMD, PAM, PAMR1, PAN3, PANK1, PANK2, PANX1, PANX2, PANX3, PAPLN, PAPOLA, PAPPA, PAPPA2, PAPSS2,
PAQR3, PAQR5, PAQR8, PAQR9, PARD3, PARD6B, PARG, PARL, PARM1, PARN, PARP11, PARP12, PARP14, PARP2, PARP4, PARP6, PARP8, PART1, PARVA, PARVB, PARVG, PASK, PATE1, PATJ, PATL1,
PATZ1, PAX1, PAX2, PAX3, PAX4, PAX5, PAX7, PAX8, PAX9, PAXBP1, PAXBP1-AS1, PBK, PBLD, PBOV1, PBRM1, PBX1, PBX2, PBX3, PBXIP1, PC, PCA3, PCAT1, PCBD1, PCBP1-AS1, PCBP2,
PCBP3, PCBP4, PCCA-AS1, PCCB, PCDH1, PCDH12, PCDH15, PCDH19, PCDH8, PCDH9, PCDHA12, PCDHA13, PCDHA4, PCDHAC1, PCDHB17P, PCDHB2, PCDHB3, PCDHGA4, PCDHGB1, PCDHGB2, PCDHGB3, PCDHGB5, PCDHGC5, PCED1A, PCED1B,
PCGF2, PCGF5, PCIF1, PCLO, PCM1, PCNA, PCNP, PCNX1, PCNX2, PCNX3, PCOLCE, PCOLCE2, PCOTH, PCP2, PCP4, PCSK2, PCSK5, PCSK6, PCSK7, PCSK9, PCTP, PCYOX1, PCYOX1L, PCYT1A, PDAP1,
PDCD10, PDCD2, PDCD4, PDCD6IP, PDCD7, PDCL, PDE12, PDE1A, PDE1B, PDE1C, PDE2A, PDE3A, PDE3B, PDE4A, PDE4B, PDE4C, PDE4D, PDE4DIP, PDE5A, PDE6B, PDE6C, PDE6D, PDE6H, PDE7A, PDE7B,
PDE8A, PDE8B, PDE9A, PDF, PDGFA, PDGFRA, PDGFRB, PDHA2, PDHB, PDHX, PDIA4, PDIA5, PDIK1L, PDK1, PDK2, PDK3, PDLIM1, PDLIM2, PDLIM3, PDLIM4, PDLIM5, PDLIM7, PDP1, PDP2, PDPN,
PDPR, PDRG1, PDS5A, PDS5B, PDSS1, PDSS2, PDX1, PDXDC1, PDXK, PDZD11, PDZD2, PDZD4, PDZD7, PDZD9, PDZK1, PDZK1IP1, PDZRN3, PDZRN4, PEA15, PEAK1, PEAR1, PECR, PEF1, PELI2, PELI3,
PELO, PELP1, PENK, PEPD, PER1, PER2, PER3, PERP, PES1, PET100, PEX10, PEX11B, PEX14, PEX2, PEX39, PEX6, PFAS, PFDN1, PFDN5, PFKFB1, PFKFB2, PFKFB3, PFKFB4, PFKL, PFKP,
PFN3, PGA3, PGAM1, PGAM1P5, PGAM2, PGAP1, PGAP2, PGBD2, PGBD5, PGBDF, PGBP, PGC, PGCKA1, PGF, PGGHG, PGK1, PGK2, PGLS, PGLYRP1, PGLYRP3, PGM1, PGM2L1, PGM3, PGM5-AS1, PGPEP1,
PGRMC2, PGS1, PHACTR2, PHACTR3, PHACTR4, PHAF1, PHB1, PHB2, PHC2, PHC3, PHETA2, PHEX, PHF12, PHF14, PHF19, PHF2, PHF20, PHF20L1, PHF3, PHF5A, PHF8, PHGR1, PHKA1, PHKA2, PHKA2-AS1,
PHKB, PHKG2, PHLDA2, PHLDA3, PHLDB1, PHLDB2, PHLPP1, PHLPP2, PHOSPHO1, PHPT1, PHRF1, PHYHD1, PHYHIPL, PI16, PI3, PI4K2A, PI4KA, PI4KB, PIANP, PIAS1, PIAS2, PIAS3, PIAS4, PIBF1, PID1,
PIEZO2, PIF1, PIGB, PIGC, PIGG, PIGL, PIGM, PIGQ, PIGS, PIGU, PIGV, PIGW, PIGX, PIH1D1, PIH1D2, PIK3AP1, PIK3C2A, PIK3C2B, PIK3C3, PIK3CB, PIK3CD, PIK3CG, PIK3IP1, PIK3R1, PIK3R2,
PIK3R3, PIK3R6, PIKFYVE, PILRA, PIM2, PIM3, PIMREG, PIN1, PINLYP, PINX1, PIP, PIP4K2C, PIP5K1B, PIP5K1C, PIP5KL1, PIPOX, PIR-FIGF, PIRT, PISRT1, PITHD1, PITPNA-AS1, PITPNC1, PITRM1, PITRM1-AS1, PJA1,
PKD1, PKD1L1, PKD1L2, PKD2, PKDCC, PKDREJ, PKHD1L1, PKIA, PKIB, PKM, PKMYT1, PKN1, PKNOX2, PKP1, PKP3, PKP4, PLA1A, PLA2G10, PLA2G15, PLA2G1B, PLA2G2A, PLA2G2C, PLA2G2D, PLA2G2E, PLA2G2F,
PLA2G4A, PLA2G4B, PLA2G4E, PLA2G5, PLA2G6, PLAA, PLAAT3, PLAAT4, PLAC8, PLAG1, PLAGL1, PLB1, PLCB1, PLCB2, PLCB3, PLCB4, PLCD1, PLCD4, PLCG1, PLCG2, PLCH2, PLCL1, PLCL2, PLCZ1, PLD1,
PLD2, PLD3, PLD5, PLEK2, PLEKHA1, PLEKHA2, PLEKHA3, PLEKHA5, PLEKHA6, PLEKHA7, PLEKHB1, PLEKHB2, PLEKHD1, PLEKHF1, PLEKHG1, PLEKHG3, PLEKHG4, PLEKHG7, PLEKHH1, PLEKHH2, PLEKHH3, PLEKHM1, PLEKHM3, PLEKHN1, PLEKHO1,
PLEKHO2, PLEKHS1, PLIN1, PLK1, PLK2, PLK3, PLK5, PLLP, PLOD1, PLOD3, PLP1, PLPP4, PLPP7, PLPPR1, PLPPR2, PLPPR3, PLRG1, PLS1, PLS3, PLSCR3, PLTP, PLXNA1, PLXNA2, PLXNA4, PLXNB1,
PLXNB3, PLXND1, PMAIP1, PMFBP1, PML, PMM1, PMPCA, PMS1, PMS2, PMVK, PNCK, PNKD, PNKP, PNLDC1, PNLIPRP2, PNMA2, PNMA6A, PNMT, PNN, PNOC, PNP, PNPLA1, PNPLA2, PNPLA3, PNPLA6,
PNPLA7, PNPO, PNRC1, PNRC2, POC1A, PODN, POFUT1, POFUT2, POFUT3, POGK, POGLUT1, POGLUT2, POGZ, POLA2, POLB, POLD2, POLD3, POLE, POLE4, POLG, POLG2, POLH, POLI, POLK, POLL,
POLM, POLR1A, POLR1D, POLR1G, POLR2B, POLR2C, POLR2G, POLR2J, POLR2K, POLR2M, POLR3B, POLR3GL, POLR3H, POLRMT, POM121L2, POMC, POMGNT1, POMT2, PON2, POP1, POP4, POP5, POPDC3, POR, POT1,
POU1F1, POU2AF1, POU2AF2, POU2F2, POU2F3, POU3F1, POU3F4, POU4F3, POU5F1P3, POU6F2-AS1, PP2D1, PPA1, PPA2, PPARA, PPARD, PPARG, PPARGC1A, PPARGC1B, PPBP, PPCDC, PPDPFL, PPEF1, PPEF2, PPFIA1, PPFIA3,
PPFIA4, PPFIBP1, PPFIBP2, PPHLN1, PPIA, PPIB, PPIC, PPIE, PPIEL, PPIF, PPIH, PPIL2, PPIL4, PPIL6, PPIP5K1, PPIP5K2, PPL, PPM1A, PPM1B, PPM1F, PPM1H, PPM1J, PPM1K, PPM1L, PPM1M,
PPM1N, PPME1, PPP1CA, PPP1R11, PPP1R12B, PPP1R12C, PPP1R13B, PPP1R13B-DT, PPP1R13L, PPP1R14A, PPP1R14B, PPP1R14D, PPP1R16A, PPP1R16B, PPP1R17, PPP1R18, PPP1R1A, PPP1R1B, PPP1R1C, PPP1R26, PPP1R2C, PPP1R36, PPP1R37, PPP1R3B, PPP1R3D,
PPP1R3F, PPP1R3G, PPP1R7, PPP1R8, PPP1R9A, PPP1R9B, PPP2R1A, PPP2R1B, PPP2R2A, PPP2R2D, PPP2R3A, PPP2R5A, PPP2R5B, PPP2R5C, PPP2R5E, PPP3CA-DT, PPP3CB, PPP4R1, PPP4R1L, PPP4R3A, PPP5C, PPP6R1, PPP6R2, PPP6R3, PPRC1,
PPT2-EGFL8, PPWD1, PPY, PQBP1, PRADC1, PRAF2, PRAG1, PRAM1, PRAME, PRAP1, PRC1, PRCC, PRCD, PRDM1, PRDM10, PRDM11, PRDM12, PRDM15, PRDM2, PRDM4, PRDM5, PRDM6, PRDM7, PRDM8, PRDM9,
PRDX5, PRDX6, PREB, PRELID1, PRELID2, PREX2, PRF1, PRG2, PRG3, PRICKLE1, PRICKLE2-AS1, PRICKLE2-AS3, PRICKLE3, PRICKLE4, PRIMA1, PRKAA2, PRKAB1, PRKACB, PRKAG2, PRKAG2-AS1, PRKAG3, PRKAR1A, PRKAR2A, PRKCB, PRKCD,
PRKCE, PRKCG, PRKCH, PRKCQ-AS1, PRKCSH, PRKCZ, PRKD1, PRKD2, PRKG1, PRKN, PRKRIP1, PRL, PRM3, PRMT1, PRMT2, PRMT2IP, PRMT5, PRMT6, PRMT8, PRND, PRNT, PROB1, PROC, PRODH, PROKR1,
PROM1, PROM2, PROP1, PRORP, PROS1, PROSER1, PROSER2-AS1, PROX1, PROX2, PRPF18, PRPF19, PRPF3, PRPF38B, PRPF4, PRPF40A, PRPF40B, PRPF6, PRPF8, PRPH, PRPH2, PRPSAP2, PRR13, PRR14, PRR14L, PRR15

Gene set: ETS2
v-ets avian erythroblastosis virus E26 oncogene homolog 2. This gene encodes a transcription factor which regulates genes involved in development and apoptosis. The encoded protein is also a protooncogene and shown to be involved in regulation of telomerase. A pseudogene of this gene is located on the X chromosome. Alternative splicing results in multiple transcript variants. [provided by RefSeq, Jan 2012] (NCBI Entrez Gene Database, 2114)
